# MP_DECREASED_LENGTH_OF_LONG_BONES

Organism: Mus musculus
Source: MSigDB 2026.2.Mm, Mammalian Phenotype Ontology

reduced end-to-end length of the several elongated bones of the extremities

Members (410):
4933430I17Rik, Aak1, Acadm, Acan, Acp5, Acvr1, Adamts10, Adamts17, Adamtsl2, Adgrv1, Adnp2, Aff3, Ahsg, Akap11, Aktip, Alx4, Amt, Ank, Ankib1, Ankrd27, Aplp2, App, Aqp9, Arap1, Arid4a,
Arid5b, Arih1, Arl15, Arsb, Asap1, Atg13, Atp6v0d1, Atxn7l3, B3gat3, B3glct, Bach2, Bbs5, Bbs9, Bbx, Bgn, Bicdl1, Bmp5, Bmpr1b, Bpnt2, Brd4, Bscl2, Btbd9, Cab39, Capn10, Cbfb,
Cbs, Ccdc33, Cd44, Cdk10, Cdkn1c, Cemip, Chd2, Chkb, Chpf, Chst11, Chst12, Chsy1, Chsy3, Cilk1, Clec11a, Clec2d, Clstn3, Col10a1, Col11a1, Col12a1, Col1a1, Col27a1, Col2a1, Col9a2, Colec10,
Comp, Cplane1, Creb3l2, Crtap, Csf1, Csf1r, Csgalnact1, Cstb, Ctsk, Cyp27b1, Dbndd2, Dcaf5, Ddr2, Dennd10, Dhx9, Dmp1, Dnajc21, Dnase1l2, Dpp3, Dpp9, Drd2, Drg2, Duox2, Dym, Ebf2,
Echs1, Ecrg4, Edem1, Egr1, Egr2, Elapor1, Elovl5, Epdr1, Epg5, Epyc, Esr1, Esr2, Evc, Evc2, Evx2, Ewsr1, Fam20a, Fam20b, Fblim1, Fbn1, Fbxl22, Fbxo11, Fgf18, Fgf23, Fgf9,
Fgfr1, Fgfr3, Fgfrl1, Fig4, Flnb, Fmn1, Fmnl2, Fndc3a, Fos, Foxc1, Ftl1, G2e3, Gab2, Gas1, Gdf5, Ggt1, Ghr, Ghrhr, Gli2, Gli3, Glyr1, Gnas, Gnl1, Golph3, Gpc6,
Gper1, Gpr108, Gusb, Gzf1, H13, Hapln1, Hells, Hgsnat, Hmmr, Hoxa11, Hoxc10, Hoxd11, Hoxd12, Hoxd13, Hoxd9, Hsd17b7, Hspg2, Ibsp, Icos, Idua, Ifitm5, Ift172, Ift80, Igfals, Igfbp3,
Ihh, Il10, Il31, Il6st, Ing4, Inpp4b, Inpp5d, Iqce, Iqgap1, Irak2, Irf6, Irs1, Itga10, Itgb1bp1, Itm2c, Jdp2, Jkamp, Kbtbd8, Kcnip3, Kdm6b, Kl, Kpna6, Laptm4a, Lbr, Lbx1,
Lep, Lepr, Lgmn, Lmbr1, Lmna, Lnpk, Lrrk1, Ltbp3, Ltn1, Mamld1, Map4k5, Marchf6, Mas1, Matn3, Mbd5, Mc3r, Med25, Meis3, Mex3c, Mir129-2, Mir140, Mir92-1, Mitf, Mks1, Mmp13,
Mmp14, Mmp16, Mmp2, Mmp9, Mosmo, Mstn, Msx2, Mxra7, Myc, Nabp2, Nacc1, Nek1, Neurod2, Nfxl1, Nipbl, Nos3, Notch2, Npffr2, Nppc, Npr2, Nr1d1, Nras, Nsun2, Nubp2, Nxn,
Ofd1, Ostm1, P3h1, Pacs2, Pals2, Pappa, Pappa2, Papss2, Pbx4, Pbxip1, Pcdh18, Pdlim4, Pds5b, Pdzd8, Pepd, Pgam5, Pgap4, Phex, Phf20l1, Phospho1, Pign, Pip4k2b, Pitx1, Pkd1, Pkdcc,
Pkia, Plag1, Plekhm1, Poc1a, Pole4, Postn, Pou2af3, Ppib, Ppm1a, Ppp6c, Prdm14, Prdm4, Prickle1, Prkar1a, Prkg2, Prodh, Prpsap2, Prrt2, Prrx1, Pth, Pth1r, Pthlh, Ptp4a1, Ptp4a2, Ptpn11,
Ptpn2, Rabgap1, Rai2, Raly, Rasal3, Rbfox1, Rcan2, Rcn1, Rnf43, Ror2, Rpl38, Rpl5, Rps6ka3, Rspo2, Runx2, Runx3, Ryk, Scube2, Scube3, Septin5, Serpinb12, Setd2, Setd3, Sfn, Sfrp2,
Sgsh, Sh3bp2, Sh3pxd2b, Shh, Sik3, Slc10a7, Slc13a1, Slc13a5, Slc22a17, Slc26a2, Slc29a1, Slc30a4, Slc35a3, Slc35d1, Slc38a10, Slc39a13, Slc39a14, Slc4a4, Slc6a3, Slc7a8, Smoc1, Smpd3, Sp8, Spata6, Spred2,
Spry2, Spry4, Sptbn2, Src, Sumf1, Syngr3, Syt17, Tanc2, Tbx15, Tbx4, Tent5a, Tfpi2, Tg, Tgds, Tgfb2, Thra, Thrb, Tmem125, Tmem256, Tmem263, Tmem53, Tmem63b, Tmem86a, Tmprss6, Tnfsf11,
Tnni2, Tox2, Traf6, Trex1, Trps1, Ttc28, Twsg1, Ubap2l, Ube2g1, Ube2j1, Ube2j2, Ube3c, Ube4a, Ubr7, Uxs1, Vdr, Vgf, Vkorc1, Vps33a, Wdr4, Wnt10a, Wnt5a, Wnt7a, Wnt9a, Wwp1,
Xrcc5, Xylt1, Ypel3, Ywhaz, Zbtb16, Zeb1, Zfhx4, Zfp260, Zfp831, Zscan10

Exact source: MP:0004686
